positive regulation of cardioblast proliferation
Rattus norvegicus, Gene Ontology annotations

Any process that activates or increases the frequency, rate or extent of cardioblast proliferation.

Identifier: GO:1905062
Synonyms: up regulation of cardioblast proliferation; up-regulation of cardioblast proliferation; upregulation of cardioblast proliferation
Parent terms: is a regulation of cardioblast proliferation; is a positive regulation of cell proliferation involved in heart morphogenesis
Regulates: positively regulates cardioblast proliferation
Aspect: biological process
Evidence codes: IEA electronic annotation; ISO sequence orthology

Genes annotated directly (1):
- Pim1 (Pim-1 proto-oncogene, serine/threonine kinase): involved in, IEA; ISO
